ethanolaminephosphotransferase activity
Drosophila melanogaster, Gene Ontology annotations

Catalysis of the reaction: CDP-ethanolamine + 1,2-diacylglycerol = CMP + a phosphatidylethanolamine.

Identifier: GO:0004307
Parent terms: is a CDP-alcohol phosphatidyltransferase activity
Aspect: molecular function
Evidence codes: IBA biological aspect of ancestor

Genes annotated directly (3):
- bbc (bb in a boxcar): enables, IBA
- CG33116 (uncharacterized protein): enables, IBA
- CG7149 (uncharacterized protein): enables, IBA
